# absent radius

Organism: Homo sapiens
Source: Harmonizome dataset HPO Gene-Disease Associations
Set type: phenotype
Association: gene-phenotype associations by mapping disease genes to disease phenotypes
Measurement: association by data aggregation

Missing radius bone associated with congenital failure of development. (Human Phenotype Ontology, HP_0003974)

Genes (21):
- CHD7 (chromodomain helicase DNA binding protein 7)
- ESCO2 (establishment of sister chromatid cohesion N-acetyltransferase 2)
- FANCA (FA complementation group A)
- FANCB (FA complementation group B)
- FANCC (FA complementation group C)
- FANCD2 (FA complementation group D2)
- FANCE (FA complementation group E)
- FGF10 (fibroblast growth factor 10)
- FGFR2 (fibroblast growth factor receptor 2)
- FGFR3 (fibroblast growth factor receptor 3)
- FLNB (filamin B)
- HOXD13 (homeobox D13)
- LMBR1 (limb development membrane protein 1)
- MIPOL1 (mirror-image polydactyly 1)
- RBM8A (RNA binding motif protein 8A)
- RECQL4 (RecQ like helicase 4)
- SALL4 (spalt like transcription factor 4)
- SEMA3E (semaphorin 3E)
- SF3B4 (splicing factor 3b subunit 4)
- TBX3 (T-box transcription factor 3)
- ZIC3 (Zic family zinc finger 3)

Link: http://compbio.charite.de/hpoweb/showterm?id=HP:0003974
